# A498

Organism: Homo sapiens
Source: Harmonizome dataset BioGPS Cell Line Gene Expression Profiles
Set type: cell line
Association: gene-cell line associations by differential expression of gene across cell lines
Measurement: gene expression by microarray

High expression (492):
HOXA4 NPR2 EGLN3 HOXD10 JCAD GAD1 NCF2 DNAH17 MAP7D3 IKBKG GPRIN2 ENPEP ADORA1 PLAA BMAL1 SYNPO CHST3 PPP1R13L SRC EPHX1 C1orf56 KLHDC10 GPR107 GSTM4 CUL1
TMCC1 HSPB1 ARHGEF5 LPCAT1 ASPH DNAJB12 ABHD4 ADCY9 SPATS2L PELO MTDH CIB1 CDCP1 TSPAN13 C1QL1 CA12 SPDL1 ATP9B DND1 H3C11 KIAA0319 GAL3ST1 LBH RAB36 MSC
PCDHGB5 CRISPLD2 NINJ1 MLXIP CNTNAP2 TUBA4A GORASP2 ARHGAP1 WWP1 GCLM SLC10A3 AZIN1 MAP3K2 KIF3C AKR1C3 EIF4H CRYAB TERF1 COPS5 POLR1G SLC67A1-AS GPN1 YWHAQ MSRB1 SLC2A1
RAI14 TALDO1 PFKP DNAJB6 STOML1 IQCK PCSK5 SMURF1 DNAJB1 LHX1 ASPM CLDN4 PML CCDC33 TBXAS1 TRPC4 FABP6 SLC22A3 FSTL3 MAPRE3 TNIP3 HOXA2 AKR1B10 DGKI TDP2
SLC25A28 ABCG4 NEIL3 PTH2R IQCE APOL1 TRAM1 ITGB1BP1 RRAGA ARPC5 SLC30A1 RIC8A RRAD CCT3 NDST1 CFLAR CD70 CYREN CNN2 HINT1 TBC1D13 RPS20 EGFR RNF128 RNF216
PSMC2 RHBDF2 UBA6 TRIM16 PGRMC1 SMPDL3A CHPF2 CREG1 NUDCD3 CREB3 ZC2HC1A P3H2 TBL2 MET TAGLN2 TGFA SMAD9 HAVCR1 POLM TRPA1 PLEKHA2 PRODH2 ZNF767P CA2 CYP4F11
TBKBP1 TLR3 NDRG1 CDK13 ALDH1A1 METTL5 CREB3L2 GNA12 ADCY7 DSTNP2 NEFM SETX ARMC1 HS1BP3 ABCC3 PDLIM1 SQOR KDELR2 TNFSF9 LYN ZNF706 ATP6V0E1 MMP24 GFPT2 MOCS2
NEK1 FKBP15 DHX29 ACLY DNM1 BET1 HIPK2 SRD5A1 SEC61G ITPR3 ITGB3 NR3C1 FAS NDRG3 LOC157562 RAB5IF C2CD2 CTAGE9 CDIP1 MOXD1 MVB12B NCAN HKDC1 LMO1 TPK1
NR0B1 GNG4 CYRIA SLC4A4 CP GUCY1B1 LAMB3 METRN SKAP2 TSPAN9 KRCC1 MAP3K20 SELENOW SLC16A4 TUBA4B CBR3 C1S TICAM1 BTRC HACD3 ACTR3 GLS MAP9 ARL4A ARL4D
BAG3 HSPE1 SKP1 NID1 LHFPL2 SLC12A7 RPS6KA3 CLTA ACKR3 CHCHD3 PKIA KLF7 CDHR2 LRRC59 PLOD3 ABLIM3 RALA RIT1 IL7R DUSP26 PAX2 ITGB6 BLVRA IKBKE PLIN2
CASP6 KIFAP3 CES2 ADPGK DYNLL1 CCT6A LPP EEIG1 SDC1 HUNK PRKAR1B EFR3A PROCR AKR1B1 PRDX6 TIMM17A NEDD4 MAF MOSPD1 MAP3K9 CPD SRP14 HOXA6 CHD3 IL27RA
STMN3 PRRC1 P4HA2 ABCC4 AKIP1 SPTLC1 RAB1A SLC31A2 KCTD5 LPGAT1 CARD10 TRIP6 IRS2 IL32 HSPB8 DEGS1 ELOC GRINA PBX1 BDKRB2 KIRREL1 GNAQ NRP2 SNX3 KIAA0753
SPP1 GPRC5C MAP3K14 ADD2 GPR87 MALL CYP3A5 KCNK3 GBP1 FAM120A HOXA11 ITGAV MCM3AP CERS2 DNMT3B HSPA4L LOC283683 DNASE1L1 GPER1 GALNT2 AKR1C2 TLN1 UBAP1 JPT2 TFG
RADX ARF1 MAPKAPK2 DKFZP586I1420 SLC36A1 ENY2 DPYSL3 PSME3 VPS13B ELF4 KCNJ16 TSC22D2 CDK7 IPO9 CLEC2B UBE2V2 HSP90AB1 MTERF3 PDGFB SEC24A OPA3 HOXA10 COL5A1 AKR1C1 MTFR1
ZDHHC7 NUP62 MYO1E HROB DEPP1 KIF14 TNFRSF9 DLEU2 MPZL1 HSF2BP RABL6 IL15 POLR2K DLD HEMK2 PAPSS2 HAO2 BEAN1 CYP26B1 APBB1IP IFI44L CXCR4 ITIH5 SHISAL1 LY75
ADAMTS9 DOK2 MTMR12 NHERF1 WASHC5 DSTYK NFIX PYROXD1 MGAT4B HSPA1A SLC22A5 FER1L4 DNAJA1 PVR TRIO BRIP1 CPNE3 BLVRB CAPRIN1 SLC35A2 NPEPPS TCAF1 C5orf15 YIPF5 PPP1R9A
PRUNE1 MED8 OSBPL3 SNCG SLC38A12 PCTP ZYX KLF11 GLI2 NACC2 CHST15 HPCAL1 ZNF248 ANPEP IGF2R SHOC2 IDH2 PAM KEAP1 SLC5A3 DONSON NPTXR F7 MMRN2 PSMD14
SCMH1 TSKU CCT5 ADCK2 CPAP ZNF32 CCND3 TFEB DNAJC2 GSTK1 TRIM22 B2M DYNLT1 PXDN RINT1 CD44 KIAA0513 EN1 CDH6 MX1 NALF2 ZBED8 XIST VOPP1 PGAM1
ARHGAP44 ART4 SCRN3 ZC3H3 CHST4 GPRC5B FPGT GSTM1 APC2 AKAP9 DLG5 JMJD6 COPS2 SLC26A2 EHD2 VEGFA MATN4 TEX261 TAP1 UGP2 SEL1L3 IPO7 NEFL DERL1 SYBU
PDXDC1 HSPD1 EIF1AX IGFBP3 BRD3OS PPIA NSMAF ERAP2 RHOBTB1 ACTB HOXA5 SCG5 POGK CALCOCO2 ACO1 SULT1A1 FLNA

Low expression (530):
CDK11A SNRNP40 FAM162A SGSM2 RDH11 RBM15B CNBP RPL12 IMPDH2 FDFT1 NCKIPSD SREBF2 TRMU RPL32 TMEM135 MED13L DCAF11 TUBGCP2 MRPS18B MTOR CSTF1 PIGV EIF4A2 LARS2 ENSA
GLRX5 HSD17B7 SOX12 ACAD8 SNRK EXOSC10 C10orf88 MCCC1 ANKS1A MYL6B EIF2B2 PHKG2 AKR7A2 CDS2 ERG28 DYNC1LI1 LSS EIF3L MAN2C1 METTL4 STT3A EIF3I NUP50 VPS16 HIRA
TUT4 MMUT EIF1B R3HCC1 CASP9 LYRM4 PDHB ZBTB1 RPL15 NDUFV1 TTLL1 HYAL2 PITPNM1 SPCS1 RPL23 INTS11 RPL29 UBP1 BRD1 GTPBP8 GDF11 HMGCL PARK7 CTNNB1 ATP5F1E
CEP57 OTUB1 SIK3 ARL2 SDR39U1 ZNF81 RPL22 QRICH1 FKBPL RPL11 RCOR1 CEP76 REEP4 POLR2I PPP4R2 BCKDHA CLUH ENOPH1 PUM1 RPL14 NAA40 YBX1 MARK3 MKRN2 TTLL5
WDR59 ERCC1 TIMM9 AIP KLC1 EP300 RAB1B PPP2R5E DMAC2 RAF1 PPFIA1 MED28 NDUFB11 DPF2 ZFYVE26 SNAP29 HINFP NDUFV2 FBXO42 MRPL44 ACAA2 CHMP1B TSPYL2 KLHDC2 ACTR6
DDOST PSMF1 RYK ACO2 NGLY1 USP4 RPL36AL EIF4G3 WASF1 RPL13 FAHD2A RTN3 THOC5 AURKAIP1 NDUFAF3 DVL1 AQP3 TMEM230 MTG1 PECR TMX1 RPS29 TOX4 BAG6 MANF
DHX30 FBXO34 FKBP2 EXTL2 ATXN3 ZDHHC3 CHD4 WDR82 AKR7A3 ACOT7 PHOX2A C6orf120 H2AC13 NSMCE4A QARS MTMR14 PCBP2 CD248 EAPP DNAJC8 SART1 DCXR ZPR1 WRAP73 TMEM222
SLC25A17 EEF2 SLC25A38 YEATS2 EIF2S1 AZI2 TAB1 HIGD1A ZNF184 ARF6 ARAF CGGBP1 DZIP3 ESS2 ATG2B H2AC17 PPP3R1 CSNK2A1 APBB3 PLPBP NOS1AP C11orf71 RBBP4 SNRPD3 SC5D
XRCC6 FAU ZC3H13 NDUFS8 SLC35F2 OR7E37P ACTMAP VRK1 VCPKMT DNAJC16 RPS21 DHCR7 GGA1 PANK4 AGPAT5 NUDT3 CEP250 RTCB FIBP POGLUT1 ZMAT5 NADK RPRD1A BBLN PMM1
RBM6 OARD1 SURF1 TMEM40 ADSL FOXJ3 OGFOD3 SARAF UBE2E1 MRPL20 RPL23AP7 NOC2L UBE4B SEH1L ZNF211 NXF1 MTA1 H2BC4 EMC9 INTS9 RAB5A MGAT2 SMARCB1 BNIP3L SNU13
MAGEF1 GSK3B NEO1 MEIS1 DEPDC5 PI4KA PTBP2 LRPAP1 OXSR1 DDHD2 ZNF76 PRPF6 PAN2 MEN1 PANK2 DET1 NDUFC2 EXOSC7 PSMG2 PARPBP DNAAF2 CTCF PPM1A RPL17 MYH10
MFN2 SYNRG PEX5 NOP56 PRKAB1 CLASP2 CDC42 PCM1 CAPN7 INTS13 BIN3 RNF138 USP11 RBX1 SAFB SAFB2 ABCB7 NAPG B3GNT1 ZNF468 CMTR1 DYRK4 HPS4 CLP1 NISCH
SAP130 AASDHPPT ZMYM1 SFXN1 MAPK1IP1L BRPF1 TOMM22 CYP51A1 GMPR2 RTL10 PEF1 SMAD2 BAG5 MSRA MRPL40 PPP6R3 ATP5F1A LRCH3 APEX1 MARK1 PFDN5 NOP53 SIK2 HMCES THOC1
GMPS ZNF654 SCAP PABPC4 WDR46 DAAM1 RNF123 PEX14 RPN1 LRRC17 EIF5A C2CD3 COA7 POLR2G DDB1 NNT ACTR5 VAPA H2BC6 DFFA PIN1P1 AGTPBP1 FES RPS25 SBF1
ACOT8 AMFR GPATCH3 GPBP1L1 WDR11 RPS12 PFDN6 DXO ALAS1 ASH2L SUGP1 MTMR4 CD320 EEF1E1 CLK2 FBXO7 SLC1A3 UQCRC1 LAMB2 EIF2B4 KLF13 KDM1A ZBTB48 ACSS3 PIGA
ARHGEF18 LMTK1 LZTR1 POLR1F TMEM223 SMAP1 SCRN1 RPL21 MPPED1 ARIH2 COX6A1 EEF1G CRYL1 CPSF7 CNOT9 RBM5 HDHD5 NDUFB5 ETNK1 MARCKSL1 ZFAND3 UBR2 MREG AKT1 CD9
MCAT CENPB PAMR1 TLX3 BICDL1 CTDSP2 WDR6 PDCD6IP PTPRA RPSA UQCR10 H2BC15 SNTB1 FIP1L1 CHKA SIRAL2 UBXN1 NR2C1 RPL13A RPS9 ZBTB3 CHIC2 SLC66A2 ALDH6A1 PPP1R2
LRIF1 PCK2 ZNF24 SRSF8 TBL3 CCNI UTF1 GID8 SUPT16H YY1 CPT2 TMEM134 ABCC10 LIPT1 SKIC2 MBTPS1 PITPNB DLST IKZF5 ASAH1 SHQ1 EFL1 TOP3B WDR70 ACAT2
NDUFB8 SDHAF1 DHX16 ACTR1B RTRAF PTPN2 MNAT1 H1-10 THOC7 VIPAS39 MSL2 COA4 DNAJA2 MAVS SRSF9 INTS5 PHC1 CABIN1 PYHIN1 CROCCP2 TMEM106C SCFD1 SLC38A2 MTRF1 ATP5MC2
TOP2B MCM3AP-AS1 RPS28 ABRAXAS2 ADAMTS12 RANBP10 MXD4 LGMN COLGALT1 BRAP GFOD1 COPS7B OXA1L CDK9 PNKP PLEKHM2 ROBO1 RPL4 POLB BCS1L FZD4 C1orf50 SCAND1 CD3E RPL3
MBD1 CNIH1 MTO1 RPF1 MDN1 PPP2R5C THYN1 CDK5RAP3 GLUL VGLL4 GTPBP1 UPF3A DDX5 STRN3 SLC35G2 PAFAH2 ATXN7L3B RBBP8 PABPN1 PCCB DIABLO MAK16 RING1 FYCO1 RALBP1
ZSCAN16 CORO1B NUDT21 BBS7 HSD17B8
